Compound: PD230595
Species: Homo sapiens
Database: Probes & Drugs

Targets (7):
- AMPC: biochemical pActivity 4.25
- HPGD (15-hydroxyprostaglandin dehydrogenase): biochemical pActivity 4.8
- KMT2A (lysine methyltransferase 2A): biochemical pActivity 4.75
- MAPT (microtubule associated protein tau): biochemical pActivity 4.9
- MEN1 (menin 1): biochemical pActivity 4.75
- NPSR1 (neuropeptide S receptor 1): biochemical pActivity 5.3
- RORC (RAR related orphan receptor C): biochemical pActivity 5.78
